Organism: Homo sapiens
Source: Gene Ontology annotations
Aspect: biological process
Evidence codes: IEA electronic annotation; IMP mutant phenotype; ISS sequence or structural similarity

Genes annotated directly (2):
- FOXF1 (forkhead box F1): involved in, IMP PMID:19500772
- SMO (smoothened, frizzled class receptor): involved in, ISS; IEA

Genes annotated directly: involved in, IEA (5):
CPS1, ALDH1A2, HMGCS2, OTC, ASS1

Further genes annotated to more specific terms (2):
FOXL1 RET

GO term: midgut development
The process whose specific outcome is the progression of the midgut over time, from its formation to the mature structure. The midgut is the middle part of the alimentary canal from the stomach, or entrance of the bile duct, to, or including, the large intestine.
Identifier: GO:0007494
Parent terms: is a digestive tract development
Child terms with annotated genes: visceral mesoderm-endoderm interaction involved in midgut development (1); posterior midgut development (1)
